Organism: Saccharomyces cerevisiae S288C
Source: Gene Ontology annotations
Aspect: biological process
Evidence codes: IMP mutant phenotype

Genes annotated directly (4):
- SPO7 (Nem1-Spo7 phosphatase regulatory subunit SPO7): involved in, IMP PMID:30201607
- NEM1 (Nem1-Spo7 phosphatase catalytic subunit NEM1): involved in, IMP PMID:30201607
- NTE1 (lysophospholipase): involved in, IMP PMID:19841481
- GIS1 (histone demethylase GIS1): involved in, IMP PMID:12799368

Further genes annotated to more specific terms (20):
- ARF3 (Arf family GTPase ARF3)
- ATG18 (phosphoinositide binding protein ATG18)
- CSR1 (Csr1p)
- DEP1 (Rpd3L histone deacetylase complex subunit DEP1)
- DGK1 (diacylglycerol kinase)
- FAB1 (1-phosphatidylinositol-3-phosphate 5-kinase)
- FIG4 (phosphatidylinositol-3,5-bisphosphate 5-phosphatase)
- GTS1 (Gts1p)
- OPI1 (transcriptional regulator OPI1)
- OPY1 (Opy1p)
- PDR17 (phosphatidylinositol transporter)
- PHO85 (cyclin-dependent serine/threonine-protein kinase PHO85)
- RSP5 (NEDD4 family E3 ubiquitin-protein ligase)
- SEC14 (phosphatidylinositol/phosphatidylcholine transfer protein SEC14)
- UME6 (DNA-binding transcriptional regulator UME6)
- UPS1 (Ups1p)
- UPS2 (Ups2p)
- VAC14 (Vac14p)
- VAC7 (Vac7p)
- YEL1 (Arf family guanine nucleotide exchange factor YEL1)

GO term: regulation of phospholipid biosynthetic process
Any process that modulates the frequency, rate or extent of the chemical reactions and pathways resulting in the formation of phospholipids.
Identifier: GO:0071071
Synonyms: regulation of phospholipid anabolism; regulation of phospholipid biosynthesis; regulation of phospholipid formation; regulation of phospholipid synthesis
Parent terms: is a regulation of lipid biosynthetic process; is a regulation of phospholipid metabolic process
Regulates: regulates phospholipid biosynthetic process
Child terms with annotated genes: regulation of phosphatidylinositol biosynthetic process (8); regulation of dolichyl monophosphate biosynthetic process (1); negative regulation of phospholipid biosynthetic process (10); positive regulation of phospholipid biosynthetic process (9); regulation of phosphatidylserine biosynthetic process (2); regulation of phosphatidylglycerol biosynthetic process (3); regulation of 1-phosphatidyl-1D-myo-inositol 4,5-bisphosphate biosynthetic process (1); regulation of isopentenyl diphosphate biosynthetic process, mevalonate pathway (1); regulation of phosphatidylcholine biosynthetic process (7)
